Organism: Caenorhabditis elegans
Source: Gene Ontology annotations
Aspect: biological process
Evidence codes: IBA biological aspect of ancestor; IDA direct assay; IMP mutant phenotype

Genes annotated directly (1):
- mtm-1 (Phosphatidylinositol-3,5-bisphosphate 3-phosphatase mtm-1): involved in, IMP PMID:19816564; IDA PMID:21490059

Genes annotated directly: involved in, IBA (5):
- plpp-1.1 (Phosphatidic acid phosphatase type 2/haloperoxidase domain-containing protein)
- plpp-1.2
- plpp-1.3 (Phosphatidic acid phosphatase type 2/haloperoxidase domain-containing protein)
- plpr-1 (Phosphatidic acid phosphatase type 2/haloperoxidase domain-containing protein)
- T13C5.6 (Phosphatidic acid phosphatase type 2/haloperoxidase domain-containing protein)

Further genes annotated to more specific terms (16):
- bpnt-1 (3'(2'),5'-bisphosphate nucleotidase 1)
- bus-6 (Phosphatidylinositol-4,5-bisphosphate 4-phosphatase)
- figo-1 (SAC domain-containing protein)
- gpap-1 (Putative inositol monophosphatase 3)
- inpp-1 (Inositol polyphosphate-related phosphatase domain-containing protein)
- inpp-5K (Inositol polyphosphate 5-phosphatase)
- ipp-5 (inositol-polyphosphate 5-phosphatase;putative type I inositol 1,4,5-trisphosphate 5-phosphatase)
- mtm-3 (Phosphatidylinositol-3,5-bisphosphate 3-phosphatase MTMR3)
- mtm-6 (Phosphatidylinositol-3,5-bisphosphate 3-phosphatase MTMR6;phosphatidylinositol-3,5-bisphosphate 3-phosphatase)
- mtm-9 (Myotubularin-related protein 9)
- ocrl-1 (Rho-GAP domain-containing protein)
- pipp-4P (Phosphatidylinositol-4,5-bisphosphate 4-phosphatase)
- sac-2 (Inositol phosphatase domain-containing protein;SAC domain-containing protein)
- sacm-1L (Phosphatidylinositol-3-phosphatase SAC1)
- ttx-7 (Inositol monophosphatase ttx-7)
- unc-26 (Synaptojanin)

GO term: phospholipid dephosphorylation
The process of removing one or more phosphate groups from a phosphorylated lipid, any member of a group of substances soluble in lipid solvents but only sparingly soluble in aqueous solvents.
Identifier: GO:0046839
Parent terms: is a dephosphorylation; is a lipid modification
Child terms with annotated genes: phosphatidylinositol dephosphorylation (17)
